Organism: Homo sapiens
Source: Harmonizome dataset GO Biological Process Annotations 2023
Set type: biological process
Association: gene-biological process associations from curated gene annotations
Measurement: association by literature curation

Genes (3):
- ACTN3 (actinin alpha 3)
- CAMK2B (calcium/calmodulin dependent protein kinase II beta)
- CAMK2G (calcium/calmodulin dependent protein kinase II gamma)

Gene set: regulation of skeletal muscle adaptation
Any process in which skeletal muscle adapts, with consequent modifications to structural and/or functional phenotypes, in response to a stimulus. Stimuli include contractile activity, loading conditions, substrate supply, and environmental factors. These adaptive events occur in both muscle fibers and associated structures (motoneurons and capillaries), and they involve alterations in regulatory mechanisms, contractile properties and metabolic capacities. (Gene Ontology, GO_0014733)
Link: http://amigo.geneontology.org/amigo/term/GO_0014733
